# Tnfrsf13c

Organism: Mus musculus
Source: miEAA, miRTarBase mature

microRNAs (11):
mmu-miR-466d-5p, mmu-miR-466h-5p, mmu-miR-466i-5p, mmu-miR-466j, mmu-miR-466k, mmu-miR-466l-5p, mmu-miR-466m-5p, mmu-miR-466n-5p, mmu-miR-5108, mmu-miR-669m-5p, mmu-miR-764-5p
